Bacterial Dihydroneopterinaldolase (Bact folB)
Therapeutic Target Database, discontinued target

Gene: Bact folB
Synonyms: folB  of Escherichia coli; FOLB of Escherichia coli; DHNA of Escherichia coli; 7,8-Dihydroneopterin aldolase
Class: Carbon-carbon lyase
Function: Catalyzes the conversion of 7,8-dihydroneopterin to 6- hydroxymethyl-7,8-dihydropterin. Can use L-threo-dihydroneopterin and D-erythro-dihydroneopterin as substrates for the formation of 6-hydroxymethyldihydropterin,but it can also catalyze the epimerization of carbon 2' of dihydroneopterin and dihydromonapterin at appreciable velocity.

Drugs by highest clinical status
Discontinued in Phase 3: Bropirimine (inhibitor)
Investigative: 7,8-Dihydroneopterin (inhibitor); 9-Methylguanine (inhibitor); 8-Amino-1,3-Dimethyl-3,7-Dihydropurine-2,6-Dione (inhibitor); 6-Hydroxymethyl-7,8-Dihydropterin (inhibitor); 7,8-dihydrobiopterin (inhibitor)
